Organism: Homo sapiens
Source: Enrichr library GeDiPNet 2023
Set type: genes associated with a disease
Resource: http://gedipnet.bicnirrh.res.in/

Genes (29):
POMT2, COL6A3, FKBP14, TTN, FKTN, LARGE1, CAPN3, GMPPB, SYNE2, CRPPA, ADGRG1, SYNE1, DAG1, RYR1, FKRP, LAMA2, CNTNAP1, SELENON, POMT1, MYH7, ITGA7, TTN-AS1, POMGNT1, CHKB, COL6A1,
COL6A2, LMNA, POMK, COL12A1

Set: Congenital Muscular Dystrophy
